canalicular bile acid transport
Sus scrofa, Gene Ontology annotations

Enables the transfer of bile acid from one side of a hepatocyte plasma membrane into a bile canaliculus. Bile canaliculi are the thin tubes formed by hepatocyte membranes. Bile acids are any of a group of steroid carboxylic acids occurring in bile, where they are present as the sodium salts of their amides with glycine or taurine.

Identifier: GO:0015722
Parent terms: is a bile acid and bile salt transport; is a secretion
Aspect: biological process
Evidence codes: IBA biological aspect of ancestor; IEA electronic annotation

Genes annotated directly (1):
- ABCB11 (ATP binding cassette subfamily B member 11): involved in, IBA; IEA
